Structure: medial-nasal process
Species: Mus musculus
Database: Alliance of Genome Resources curated wild-type expression
Identifier: EMAPA:16808
Parent terms: is a nasal process
Child terms with annotated genes: medial-nasal process ectoderm (25); medial-nasal process mesenchyme (40); medial-nasal process epithelium (2)
Aspect: anatomical structure

Genes expressed here (95):
- AI606473 (expressed sequence AI606473): (TS17, RNA in situ) PMID:20016822
- Alx1 (ALX homeobox 1): (TS17, RNA in situ) PMID:19598128; (TS17, RNA in situ) PMID:41850652; 1 more
- Alx3 (aristaless-like homeobox 3): (TS17, RNA in situ) PMID:41253813; (TS17, RNA in situ) PMID:11641221; 4 more
- Alx4 (aristaless-like homeobox 4): (TS17, RNA in situ) PMID:11641221
- Arhgap29 (Rho GTPase activating protein 29): (TS17, RNA in situ) PMID:23008150
- Axin2 (axin 2): (TS19, RNA in situ) PMID:32253237
- Bambi (BMP and activin membrane-bound inhibitor): (TS17, RNA in situ) PMID:11165491
- Bmp4 (bone morphogenetic protein 4): (TS18, RNA in situ) PMID:12694205; (TS17, RNA in situ) PMID:11165491; 5 more
- Capn6 (calpain 6): (TS19, RNA in situ) PMID:10559499
- Casp3 (caspase 3): (TS19, immunohistochemistry) PMID:32253237; (TS17, immunohistochemistry) PMID:32253237
- Cdh1 (cadherin 1): (TS19, immunohistochemistry) PMID:32253237
- Cdon (cell adhesion associated, oncogene regulated): (TS20, knock-in reporter) PMID:12620190
- Chmp2a (charged multivesicular body protein 2A): (TS19, RNA in situ) PMID:37573008; (TS17, RNA in situ) PMID:37573008
- Chmp4b (charged multivesicular body protein 4B): (TS19, RNA in situ) PMID:37573008; (TS17, RNA in situ) PMID:37573008
- Chmp6 (charged multivesicular body protein 6): (TS17, RNA in situ) PMID:37573008; (TS19, RNA in situ) PMID:37573008
- Chmp7 (charged multivesicular body protein 7): (TS19, RNA in situ) PMID:37573008; (TS17, RNA in situ) PMID:37573008
- Crabp1 (cellular retinoic acid binding protein I): (TS17, immunohistochemistry) PMID:8887314; (TS19, immunohistochemistry) PMID:1351399
- Crispld1 (cysteine-rich secretory protein LCCL domain containing 1): (TS19, RNA in situ) PMID:29122676
- Cyp26b1 (cytochrome P450, family 26, subfamily b, polypeptide 1): (TS20, RNA in situ) PMID:41253813
- Daam2 (dishevelled associated activator of morphogenesis 2): (TS17, RNA in situ) PMID:15533824
- Dlx2 (distal-less homeobox 2): (TS17, RNA in situ) PMID:9541203
- Dlx5 (distal-less homeobox 5): (TS19, RNA in situ) PMID:41253813
- Dpp6 (dipeptidylpeptidase 6): (TS20, RNA in situ) PMID:20817268; (TS18, RNA in situ) PMID:20817268
- Dusp6 (dual specificity phosphatase 6): (TS19, RNA in situ) PMID:11960712
- Egfr (epidermal growth factor receptor): (TS17, immunohistochemistry) PMID:12680467; (TS16, immunohistochemistry) PMID:12680467
- Enpp2 (ectonucleotide pyrophosphatase/phosphodiesterase 2): (TS17, RNA in situ) PMID:17366625
- Epha2 (Eph receptor A2): (TS17, immunohistochemistry) PMID:8183555
- Epha4 (Eph receptor A4): (TS20, RNA in situ) PMID:25073978
- Epha7 (Eph receptor A7): (TS20, RNA in situ) PMID:25073978; (TS19, RNA in situ) PMID:25073978
- Eya4 (EYA transcriptional coactivator and phosphatase 4): (TS19, RNA in situ) PMID:29122676
- Ezr (ezrin): (TS19, RNA in situ) PMID:31940751
- Fam162b (family with sequence similarity 162, member B): (TS17, RNA in situ) PMID:20016822
- Fgf10 (fibroblast growth factor 10): (TS17, RNA in situ) PMID:12615071
- Fgf17 (fibroblast growth factor 17): (TS17, RT-PCR) PMID:23872235
- Fgf8 (fibroblast growth factor 8): (TS17, RNA in situ) PMID:26661618; (TS17, RT-PCR) PMID:23872235
- Fgfr1 (fibroblast growth factor receptor 1): (TS17, RNA in situ) PMID:11165488
- Flrt2 (fibronectin leucine rich transmembrane protein 2): (TS19, RNA in situ) PMID:41253813; (TS20, RNA in situ) PMID:41253813; 1 more
- Foxd1 (forkhead box D1): (TS20, RNA in situ) PMID:41253813; (TS17, RNA in situ) PMID:41253813; 1 more
- Frem1 (Fras1 related extracellular matrix protein 1): (TS19, RNA in situ) PMID:36495293
- Gata2 (GATA binding protein 2): (TS16, RNA in situ) PMID:41253813; (TS17, RNA in situ) PMID:41253813; 1 more
- Gata3 (GATA binding protein 3): (TS19, RNA in situ) PMID:34272563
- Gja1 (gap junction protein, alpha 1): (TS17, RNA in situ) PMID:14729836
- Gli1 (GLI-Kruppel family member GLI1): (TS19, RNA in situ) PMID:31940751
- Gsc (goosecoid homeobox): (TS17, RNA in situ) PMID:8101169; (TS17, RNA in situ) PMID:41253813
- Hgs (HGF-regulated tyrosine kinase substrate): (TS17, RNA in situ) PMID:37573008; (TS19, RNA in situ) PMID:37573008
- Hmga2 (high mobility group AT-hook 2): (TS19, RNA in situ) PMID:7651535
- Ist1 (IST1 factor associated with ESCRT-III): (TS19, RNA in situ) PMID:37573008; (TS17, RNA in situ) PMID:37573008
- Lef1 (lymphoid enhancer binding factor 1): (TS19, RNA in situ) PMID:32253237
- Lhx2 (LIM homeobox protein 2): (TS18, RNA in situ) PMID:11091089
- Lpar1 (lysophosphatidic acid receptor 1): (TS19, RNA in situ) PMID:20458606
- Mir27a (microRNA 27a): (TS20, RT-PCR) PMID:41226766; (TS17, RT-PCR) PMID:41226766; 1 more
- Mir320 (microRNA 320): (TS17, RT-PCR) PMID:41226766; (TS20, RT-PCR) PMID:41226766; 1 more
- Mir381 (microRNA 381): (TS20, RT-PCR) PMID:41226766; (TS17, RT-PCR) PMID:41226766; 1 more
- Mkx (mohawk homeobox): (TS19, RNA in situ) PMID:16426902
- Msn (moesin): (TS19, RNA in situ) PMID:31940751
- Msx1 (msh homeobox 1): (TS19, RNA in situ) PMID:8861098; (TS19, RNA in situ) PMID:8622765; 2 more
- Msx2 (msh homeobox 2): (TS19, RNA in situ) PMID:9207129; (TS19, RNA in situ) PMID:8861098; 2 more
- Notch1 (notch 1): (TS19, RNA in situ) PMID:37573008; (TS18, RNA in situ) PMID:1425352
- Osr2 (odd-skipped related 2): (TS19, RNA in situ) PMID:11520675
- Pantr1 (POU domain, class 3, transcription factor 3 adjacent noncoding transcript 1): (TS19, RNA in situ) PMID:20016822; (TS17, RNA in situ) PMID:20016822
- Pax3 (paired box 3): (TS18, immunohistochemistry) PMID:18666806
- Pax9 (paired box 9): (TS17, RNA in situ) PMID:12435361; (TS17, RNA in situ) PMID:9244299
- Pclaf (PCNA clamp associated factor): (TS17, RNA in situ) PMID:16815099
- Pdcd6ip (programmed cell death 6 interacting protein): (TS17, RNA in situ) PMID:37573008; (TS19, RNA in situ) PMID:37573008
- Pdgfra (platelet derived growth factor receptor, alpha polypeptide): (TS20, immunohistochemistry) PMID:26971580
- Pdgfrb (platelet derived growth factor receptor, beta polypeptide): (TS20, immunohistochemistry) PMID:26971580
- Pgap2 (post-GPI attachment to proteins 2): (TS17, knock-in reporter) PMID:31232685
- Piga (phosphatidylinositol glycan anchor biosynthesis, class A): (TS19, RNA in situ) PMID:31232685
- Pou3f3 (POU domain, class 3, transcription factor 3): (TS19, RNA in situ) PMID:41253813; (TS17, RNA in situ) PMID:41253813
- Prdm16 (PR domain containing 16): (TS19, RNA in situ) PMID:19853285
- Ptch1 (patched 1): (TS19, RNA in situ) PMID:31940751; (TS17, RT-PCR) PMID:23872235
- Rdx (radixin): (TS19, RNA in situ) PMID:31940751
- Ror1 (receptor tyrosine kinase-like orphan receptor 1): (TS17, RNA in situ) PMID:11429290
- Ror2 (receptor tyrosine kinase-like orphan receptor 2): (TS17, RNA in situ) PMID:11429290
- Rspo3 (R-spondin 3): (TS17, RNA in situ) PMID:16963017
- Sall1 (spalt like transcription factor 1): (TS17, RNA in situ) PMID:11404093
- Satb2 (special AT-rich sequence binding protein 2): (TS17, RNA in situ) PMID:16960803; (TS19, RNA in situ) PMID:16960803
- Sfrp1 (secreted frizzled-related protein 1): (TS17, RNA in situ) PMID:9739103
- Shh (sonic hedgehog signaling molecule): (TS17, RT-PCR) PMID:23872235
- Shox2 (SHOX homeobox 2): (TS19, RNA in situ) PMID:11641221; (TS16, RNA in situ) PMID:41253813; 3 more
- Six2 (sine oculis-related homeobox 2): (TS19, RNA in situ) PMID:18570229
- Slit2 (slit guidance ligand 2): (TS16, RNA in situ) PMID:10349621
- Slit3 (slit guidance ligand 3): (TS20, RNA in situ) PMID:10349621
- Sox9 (SRY (sex determining region Y)-box 9): (TS19, RNA in situ) PMID:41253813
- Sp7 (Sp7 transcription factor 7): (TS19, RNA in situ) PMID:39831750
- Sp8 (trans-acting transcription factor 8): (TS17, RNA in situ) PMID:14526104
- Tead2 (TEA domain family member 2): (TS19, RNA in situ) PMID:9502435
- Tfap2b (transcription factor AP-2 beta): (TS19, RNA in situ) PMID:41253813; (TS19, RNA in situ) PMID:29122676; 1 more
- Tll1 (tolloid-like): (TS19, RNA in situ) PMID:10331975
- Tmem26 (transmembrane protein 26): (TS18, RNA in situ) PMID:21980401; (TS19, RNA in situ) PMID:21980401
- Vps25 (vacuolar protein sorting 25): (TS19, RNA in situ) PMID:37573008; (TS17, RNA in situ) PMID:37573008
- Vps36 (vacuolar protein sorting 36): (TS19, RNA in situ) PMID:37573008; (TS17, RNA in situ) PMID:37573008
- Vps37a (vacuolar protein sorting 37A): (TS19, RNA in situ) PMID:37573008; (TS17, RNA in situ) PMID:37573008
- Vps4a (vacuolar protein sorting 4A): (TS17, RNA in situ) PMID:37573008; (TS19, RNA in situ) PMID:37573008
- Zfhx3 (zinc finger homeobox 3): (TS20, RNA in situ) PMID:39320016

Further genes annotated to more specific terms (29):
- Fgfr2 (fibroblast growth factor receptor 2)
- Frem2 (Fras1 related extracellular matrix protein 2)
- Tcf7 (transcription factor 7, T cell specific)
- Fgf18 (fibroblast growth factor 18)
- Dach1 (dachshund family transcription factor 1)
- Jag2 (jagged 2)
- Foxe1 (forkhead box E1)
- Fras1 (Fraser extracellular matrix complex subunit 1)
- Leo1 (Leo1, Paf1/RNA polymerase II complex component)
- Prrx1 (paired related homeobox 1)
- Esrp2 (epithelial splicing regulatory protein 2)
- Scube3 (signal peptide, CUB domain, EGF-like 3)
- Ube3b (ubiquitin protein ligase E3B)
- Cyp26a1 (cytochrome P450, family 26, subfamily a, polypeptide 1)
- Mid2 (midline 2)
- Dkk1 (dickkopf WNT signaling pathway inhibitor 1)
- Irf6 (interferon regulatory factor 6)
- Mki67 (antigen identified by monoclonal antibody Ki 67)
- Prrx2 (paired related homeobox 2)
- Fgf9 (fibroblast growth factor 9)
- Mid1 (midline 1)
- Tfap2a (transcription factor AP-2, alpha)
- Erbb4 (erb-b2 receptor tyrosine kinase 4)
- Eya1 (EYA transcriptional coactivator and phosphatase 1)
- Vegfd (vascular endothelial growth factor D)
- Fgf3 (fibroblast growth factor 3)
- Esrp1 (epithelial splicing regulatory protein 1)
- Tbx22 (T-box 22)
- Flrt3 (fibronectin leucine rich transmembrane protein 3)
